Organism: Homo sapiens
Source: Enrichr library ARCHS4 TFs Coexp
Set type: genes whose expression correlates most with the named gene across public RNA-seq samples
Resource: http://amp.pharm.mssm.edu/archs4

Genes (299):
ABCA9, ABCC9, AC073065.3, AC110926.4, AC111200.2, ACBD7, ACOT11, ADAM29, ADAMTS4, ADAMTSL3, AGO3, AL354828.2, ALG14, AP005901.1, AP1M1, AP4S1, APOOL, ARMC10, ASB3, ASPA, ASTN2, ATF6B, ATP1A4, ATXN3, BCAS4,
BLOC1S6, BNIP3P37, BTBD9, C12orf60, C15orf40, C17orf75, C2CD3, C2orf81, C2orf92, C4orf36, C5AR2, CA5A, CACNA1A, CCDC122, CCDC125, CCDC30, CCNB3P1, CDHR4, CDKL5, CEACAM22P, CENPK, CFAP69, CFAP97D1, CHRNA7, CHST12,
CHST6, CLN3, CLN5, CMB9-22P13.1, CMC2, CNKSR3, COL28A1, CRYBB2P1, CTB-134H23.3, CTC-281F24.3, CTD-2521M24.4, CTD-2542C24.2, CYB5R5, CYP46A1, CYSLTR1, DAPK2, DISP2, DOCK8-AS1, EBPL, EFCAB11, EFCAB12, F2RL3, FAM110D, FAM153CP, FAM177A1,
FAM221A, FAM228B, FAM241A, FAR2P3, FBXL18, FBXL20, FBXO48, FOXL2NB, FRK, FRRS1L, FTO, FUT2, GABPB2, GALR1, GEMIN6, GOSR1, GPR137C, GPR82, GTF2IRD2, HCAR1, HELB, HERC2P5, HERC2P8, HFE, HINFP,
HLA-DQA1, HMGB1P39, HNRNPA1P54, HOOK3, HTN1, HYKK, INTU, IZUMO2, KAT7, KB-1980E6.2, KCNG4, KCNJ15, KCNK6, KIAA1328, KIF6, KIN, KIR3DX1, KLHL33, KPNA5, L2HGDH, LINC02210, LRRC57, LRTOMT, LYPD5, MAPKAPK5,
MBD5, MCF2L2, MDM4, MED15P9, METTL21A, METTL2B, MGAT4C, MGC2752, MIPOL1, MORC4, MORN3, MPLKIP, MPV17L, MRPS17P1, MSH5, MTO1, MTRFR, MYLK3, NDUFV3, NEK5, NKAP, NMNAT1, NOPCHAP1, NPFFR1, NSRP1,
NUGGC, OAZ3, ODF2L, OLA1P3, OPA3, OPHN1, OR7D2, OR7E94P, ORAI2, ORC4, ORC6, P2RX5-TAX1BP3, PARP15, PCDHA4, PCDHB13, PCDHGA6, PCSK7, PDCD6IPP2, PDE4C, PEX26, PGBD4, PKD1L2, PLEKHD1, PLPP2, POLR2J3,
PPP5D1P, PRKAB1, PSPN, RAD51D, RASEF, RASGRP3, RILPL1, RP1-34L19.1, RP11-10G12.2, RP11-153I24.5, RP11-270M14.1, RP11-286N22.8, RP11-2I17.1, RP11-307A17.2, RP11-331G2.6, RP11-339B9.1, RP11-484L7.2, RP11-566K19.12, RP11-570L14.1, RP11-586D19.1, RP5-1000K24.2, RPAP2, RPP14, RPS6KA5, RSPH3,
SAG, SBF2, SCAND2P, SCIMP, SENP7, SFT2D2, SGK3, SH2D3A, SHE, SHISA9, SLC14A2, SLC16A7, SLC25A16, SLC27A5, SLC28A2, SLC35A3, SLC36A2, SLC60A2, SLC9A4, SLFN12L, SMAD2, SPACA6, SPATA6L, SPC25, SPINK9,
SPIRE2, SPRYD4, SSTR2, SULT1B1, SULT1C2, TBC1D8B, TCAF2, TCEANC2, TLCD2, TMC2, TMEM116, TMEM182, TMEM192, TMEM212, TMEM213, TOGARAM2, TRIM72, TRIM73, TSLIG3C, TSPAN10, TSSC2, TTC7B, USHBP1, USP8, WDPCP,
WTIP, XKR9, XPNPEP3, YIPF4, YWHAQP5, ZBTB20, ZBTB25, ZBTB8A, ZBTB8B, ZDHHC24, ZKSCAN3, ZNF225, ZNF26, ZNF264, ZNF268, ZNF273, ZNF283, ZNF320, ZNF347, ZNF37BP, ZNF382, ZNF383, ZNF397, ZNF431, ZNF445,
ZNF493, ZNF527, ZNF554, ZNF556, ZNF562, ZNF587, ZNF665, ZNF670-ZNF695, ZNF674, ZNF70, ZNF713, ZNF716, ZNF726, ZNF766, ZNF774, ZNF788P, ZNF791, ZNF793, ZNF8, ZNF814, ZNF844, ZNF850, ZNF891, ZNF90P3

Gene list: ZNF506 human tf ARCHS4 coexpression
